Organism: Homo sapiens
Source: Harmonizome dataset GO Biological Process Annotations 2023
Set type: biological process
Association: gene-biological process associations from curated gene annotations
Measurement: association by literature curation

Genes (38):
- SVIL (supervillin)
- CFLAR (CASP8 and FADD like apoptosis regulator)
- NF1 (neurofibromin 1)
- POPDC3 (popeye domain cAMP effector 3)
- MEF2C (myocyte enhancer factor 2C)
- POPDC2 (popeye domain cAMP effector 2)
- CSRP2 (cysteine and glycine rich protein 2)
- DMD (dystrophin)
- MSC (musculin)
- MYL11 (myosin light chain 11)
- CAV1 (caveolin 1)
- ENG (endoglin)
- MYOD1 (myogenic differentiation 1)
- ZBTB18 (zinc finger and BTB domain containing 18)
- STRA6 (signaling receptor and transporter of retinol STRA6)
- MYF6 (myogenic factor 6)
- CSRP1 (cysteine and glycine rich protein 1)
- POPDC1 (popeye domain cAMP effector 1)
- MYF5 (myogenic factor 5)
- MYL6B (myosin light chain 6B)
- TAFAZZIN (tafazzin, phospholipid-lysophospholipid transacylase)
- MYL6 (myosin light chain 6)
- CSRP3 (cysteine and glycine rich protein 3)
- POGLUT1 (protein O-glucosyltransferase 1)
- PGM5 (phosphoglucomutase 5)
- IGSF8 (immunoglobulin superfamily member 8)
- SHH (sonic hedgehog signaling molecule)
- SMO (smoothened, frizzled class receptor)
- SRPK3 (SRSF protein kinase 3)
- BMP4 (bone morphogenetic protein 4)
- MYOG (myogenin)
- MYH7B (myosin heavy chain 7B)
- SIX1 (SIX homeobox 1)
- VRK3 (VRK serine/threonine kinase 3)
- SIX4 (SIX homeobox 4)
- MYOZ2 (myozenin 2)
- PTCH1 (patched 1)
- MYOZ1 (myozenin 1)

Gene set: muscle tissue development
The progression of muscle tissue over time, from its initial formation to its mature state. Muscle tissue is a contractile tissue made up of actin and myosin fibers. (Gene Ontology, GO_0060537)
Link: http://amigo.geneontology.org/amigo/term/GO_0060537
